Organism: Homo sapiens
Source: Harmonizome dataset Allen Brain Atlas Adult Human Brain Tissue Gene Expression Profiles
Set type: tissue
Association: gene-tissue associations by differential expression of gene across tissues
Measurement: gene expression by microarray

High expression (271):
ZNF628, TRAM2, DPP4, SGCG, TMEM127, RB1CC1, RTKN2, TRIAP1, NIPAL2, MAT2B, SLC38A11, LOC283788, CHGA, POTEF, VCX2, VCX, ANKRD62, NCKIPSD, OR2L3, HTR1F, BHLHE40, MYBBP1A, PDS5B, SLC39A14, RHBDL3,
TAS2R10, GCC2, RAI1, AMMECR1, VGLL4, SOST, SLC25A12, CFHR4, ABHD17A, MAP3K13, FBLN7, HIVEP2, SYCP2, FBXO33, SLU7, CTNNAL1, TNNI3K, GOLGA6L9, PDE4A, LMOD3, PLEKHM2, TCOF1, VPS39, LINC01102, SLC25A37,
MED9, ANKRD16, TDRD1, LOC100133150, AFAP1-AS1, ADAM32, PCDH7, CAMK2G, ICA1, PPL, SPIDR, FGF18, MOGAT1, ZMYND8, TRMT2B, STOX2, RAD54B, EP400, VIPR2, PTGS1, KIF15, STX6, ZBTB17, SERTAD4, KRTDAP,
BIN3, CNOT8, EEPD1, DDHD2, ETV4, LYSMD4, KCNMB3, CRHR2, PJVK, LRRK2, CDKL1, LAG3, C17orf100, FES, TAS2R9, SH3RF2, NRBF2, MRPL16, MAGI3, JDP2, ANKRD26, KREMEN1, DPY19L2, PRMT9, FBXO46,
EIF4E1B, OR2AK2, ANKRD37, SPTSSB, SLC16A7, CCL1, NR3C2, HES6, SOSTDC1, VWA2, SLCO4A1, MIS18BP1, ETV6, ATG16L1, DPP8, EMILIN3, PXYLP1, RGPD4, IFT172, KIF5A, COX7A1, NIM1K, IGFBP2, NECAB3, MRPL33,
LIN28B, PNMA3, RAP2A, PTGR3, BBS7, ZBTB21, SV2A, ATP2B2, BTBD8, OR2L13, ATP8B1, MUM1, STAC2, ATP2B3, RANBP2, GLS, NUF2, N4BP2L1, PRB2, FOSL2, CNNM1, SRL, PCNT, ROCK2, DHX33,
IL6R, NCOR2, TDO2, SYMPK, PGBD4, ZBTB16, SLC25A25, DCLRE1A, STAT4, RRP1, NAALAD2, OXGR1, PDIA5, ABHD17AP4, AVPI1, CELSR2, ZYX, GOLGA6L5P, ZNF365, VSTM2A, YOD1, RPS6KC1, RCN3, PRDM2, STRBP,
TUBGCP5, SYN3, LRRC4, NAP1L2, MIAT, P4HTM, ZSCAN12, HECW1, BID, PUS1, GREB1, NEDD9, GAPVD1, GBP7, PASK, PXDNL, MTFP1, SNCB, TNNC2, MCRS1, ATR, BMP8A, FETUB, TAF4B, PLXDC1,
LUZP1, HPSE, MIX23, SUGP2, SNX21, SLC29A1, PLEKHA5, STAMBPL1, EFNA5, FAM217B, RFPL1, IGFL2, TENM2, KRR1, STAU2, CFAP69, MRGBP, ASH1L, RASA3, ENTPD4, CNTN5, TRPM2, XKR9, TRIM54, ACTR1B,
FOXK1, BEAN1, IFT57, FAM3C, SPAG6, TBCC, EDNRA, LOC100128108, IQSEC1, OR2L8, MCF2L2, LAMA3, MTHFR, RUSC2, DNAH1, PIN4P1, SLC4A9, GSK3B, BCAS4, TCEAL2, GRHL2, DCBLD1, FASTKD3, UNC5CL, PNKD,
F8A1, HDAC4, CHAF1A, PPP1R15A, LOC100128174, ELFN1, LMTK2, OSBPL1A, PFKP, FMN1, MAD2L1, ING1, GPR161, DPY19L2P2, DLGAP2, SLC44A5, MAP3K8, ANGPTL8, UCHL5, ZNF513, GSAP

Low expression (553):
ZSCAN2, ITGAL, FGGY, ACSF2, COMP, LYPD2, MUC3B, NKAIN4, RIBC1, PRKACG, GDF5, SLA, CNN3, LOC79999, AQP5, TMEM252, DEFB124, AHNAK, CRACR2B, FCER1G, LOC100286895, TACR2, LOC439933, FGF3, NCF1,
CREB3L1, CD99, ITGAM, RTP5, TUBB2B, FERD3L, MIR99AHG, ARHGAP45, LINC02693, CFAP126, ZNF665, LYPD3, HCK, EIF1AY, MTSS2, ECHDC3, TRHR, DUOXA2, NSMCE1, ARHGAP4, S100A16, TBCA, RAPSN, RAVER2, NIBAN2,
FLJ38379, MSLNL, NHERF1, SLC12A4, OTOF, USP30-AS1, KRTAP6-3, LOC441228, HPDL, COL6A3, MSH5, TAS2R60, OR6W1P, KCNMB1, ICAM4, SPNS3, F2R, ZNF93, ARSD, CRCT1, ZNF788P, WT1-AS, GDF7, ZNF701, AXL,
P2RX2, CAPN8, KRTAP10-6, MGST1, WFS1, MOS, SPANXA2-OT1, PRSS42P, ROPN1, DAND5, KRTAP23-1, CAPG, CHRNA4, SLC16A8, TMEM238, IL17RD, HMX2, APOBEC3F, ZNF157, H2BC10, ZNF177, FOLR1, ZMYND15, IFNL2, CD83,
RAET1K, DDAH2, EFEMP1, HCN3, H2AC1, PTGES2-DT, COA4, IGFN1, IFNL3, FERMT3, KCNG2, TRIP6, PSME1, ARHGAP12, LYZL1, ALDH9A1, TNP2, ZNF813, CD300A, RFX1, CST2, CXCR3, DUSP9, ZDHHC12, PPY2P,
POLR2L, C6orf52, INKA1, MCCD1, STK17A, ARHGAP5-AS1, BEST4, H3C12, H2BC14, S1PR1, C19orf38, FABP5, BICRA, KCTD12, SLC5A2, LHX8, MMP7, TSACC, DUSP13B, UMOD, TRIM6, OMP, MRGPRD, OLFML1, TEDAR,
HCST, LRRC3B, TPO, TSPAN11, FZD1, SPMIP8, H2BC9, C11ORF48, PINLYP, CDC45, SLC16A9, VSX1, ALOX5, FXYD1, MYADML, LOC149351, TPT1P13, KRTAP1-3, PIGF, MLC1, CIB3, MOCOS, ACOX2, PAXIP1-AS2, NHSL2,
FZD9, MLNR, LOC100289290, KRTAP21-2, PRSS57, MSLN, CFAP68, CELA2A, TMEM119, OR6V1, TRPV6, CR2, TGFBI, DAPL1, ZMIZ1, ONECUT1, TFDP2, TMEM185B, MAFA, XCR1, DERL3, NXF3, TEAD1, HSBP1, OTOS,
RBAKDN, OR2Z1, KRTAP19-1, AURKB, SH2B2, BCL2A1, SPEM1, ATP13A5, PIMREG, NEU2, KRTAP17-1, EDNRB, LRRC36, ICAM3, PTPRZ1, CYB5R1, PRSS50, PYDC1, TRIL, ATP8B3, TMT1A, TRAF3IP2, NME3, NDOR1, KRTAP2-4,
APOE, BCL7C, PCBD1, ZNF737, GPR150, TBXAS1, OR3A3, ALPP, SFMBT2, OPRM1, CLCN1, MRGPRE, CLPS, CHODL, TMEM105, MFSD2B, OXER1, PSORS1C2, SLC5A5, OBSCN, LINC00205, TMEM182, PGM5-AS1, GPHA2, RHPN2,
PLAC4, DBI, KISS1, TCF7L1, LCE3E, RDH14, GSTM2P1, FZD7, PEX10, SPRR3, S100A13, HNF1A-AS1, CKM, COMMD6, FAM181A, EMP3, MASP1, LILRP2, SYT9, H1-9P, NTN1, TYMP, VAT1L, ZNF845, ANKRD22,
RPL39, ZNF812P, PRR35, KRTAP5-10, TMEM72, SLC22A11, RTP2, PCED1B, TTLL9, GFRA4, ZNF600, PRR34, GIP, TLR3, APOM, INHBE, SLC4A1, SRPX2, LOC391722, ZFPM1, LILRA3, UMPS, CSNK1A1L, FAM89A, KRTAP6-1,
ZNF626, DPRX, MAMSTR, ASB16-AS1, TBXT, TIMP1, TBATA, OR5H1, TMEM174, CIMIP2C, LPAR4, DHH, CHST14, SLC44A2, CCL24, GUCA2A, OR1F2P, KRTAP13-4, OAZ3, IL17RB, FBXL19-AS1, TSGA13, H2BC26, MUC6, ABI3,
MXRA8, S100A14, OR8G2P, ZNF296, CCDC85C, MESD, SERF2, OR10H1, LINC00671, ZCCHC12, ACSM5, CCL22, OR10P1, HS3ST3A1, PGA3, LTB4R2, FIBIN, COL8A2, CD3D, CCIN, CEP83-DT, ELOVL2, MCUR1, CFAP107, OR10H2,
SNRPG, ZNF229, SLC67A1-AS, CALCA, SIGLEC15, RGS18, RIPPLY1, PTGER1, CSAG3, ZNF648, IL33, USP27X-DT, FFAR4, TAS1R1, BCHE, CYP2A13, ZNF843, HCN4, INS, GAS8-AS1, HMX3, NATD1, ATP5PB, KRTAP6-2, PRLH,
TMEM52, LOC100240735, PSPH, NXPH4, UCN3, GAREM2, CACNA1H, GPR152, CYP11A1, UNC93B5, WDTC1, SYDE1, TMPRSS7, CISH, ZNF66, TRPM5, KCNJ5, GPR142, BPIFB2, SOX3, FOXJ1, ACP3, LHB, VSIG10L, OR5T3,
CDKN2A-AS1, LOC390760, KRTAP10-10, ULBP1, MUC1, H2BC17, TSPAN18, LINC01144, PCDHGC3, SLC25A53, RNF7, PHGR1, ZNF880, LINC02901, LRRN1, MRGPRX4, HSD17B14, GCH1, SNTB1, LOC401242, FAM3B, MUC5AC, MAPKAPK3, SPATC1L, PI3,
LOC100129434, LCE3A, ZAR1L, DNAH17, CCR5, KIF18B, GATM, LINC00977, OR1F1, TBX5, SLC6A3, ASB16, PPY, HMGA2, TNFRSF8, NPW, LALBA, ZNHIT2, GDPD2, KCTD7, PPBP, IFI27L2, RPH3AL, RETN, IL2RB,
DLX3, CD302, EPHX2, TMEM40, VDR, LCAT, MMP19, P2RX3, TNFRSF13C, TXLNGY, LOC100129478, FBXL8, ZNF580, IRGC, CNMD, SET, SETP10, C1S, SGCB, CD3E, TRIM10, OR5A2, MYRF-AS1, ENTPD2, DKKL1,
FAH, POLR2J2, DSCR10, OR4F3, LOC644762, FABP7, ZNF846, AKR1B10P1, APOC2, FOXI3, LINC02249, MPZ, OR6M1, HMHB1, DCAKD, PRDX4, LTBP2, PTPN22, PLSCR4, ST8SIA2, LGR4, EPHA8, CDX1, TTC38, KRTAP4-1,
SYNPO2L, TIMM8B, ZNF99, LINGO3, COL4A1, DEFB123, CA12, SWSAP1, MYH14, NEDD4, OSTCP1, CALCR, TREML1, SCN4A, CELA2B, NFATC1, PHEX, SPINT3, DKK4, SLC1A5, CD7, PARVG, TBXA2R, CD33, TRIP13,
F9, CABP7, CBFB, PIK3R5, FABP5P3, BRD7P3, SMIM30, WDR38, EIF5B, SNX18, KRTAP10-11, KRT85, DHTKD1, LOC100128364, LGALS7, SLC23A3, CHRM4, LOC100288788, MYOZ1, SLC5A12, KLK12, NPBWR1, AGRP, CALCB, FOXB1,
CTF1, SULT1C4, SYCN

Gene list: cuneus, left, peristriate
